GO term: lymphocyte mediated immunity
Species: Homo sapiens
Database: Gene Ontology annotations
Description: Any process involved in the carrying out of an immune response by a lymphocyte.
Identifier: GO:0002449
Parent terms: is a leukocyte mediated immunity
Child terms with annotated genes: natural killer cell mediated immunity (41); T cell mediated immunity (29); B cell mediated immunity (149)
Aspect: biological process
Evidence codes: IEA electronic annotation

Genes annotated directly (1):
- LYST (lysosomal trafficking regulator): involved in, IEA

Further genes annotated to more specific terms (213):
A0A0J9YW62, A0A0J9YWU9, A0A0J9YY99, AIRE, ARL8B, BATF, BTN3A2, BTN3A3, C1QA, C1QB, C1QC, C1R, C1S, C2, C3, C4A, C4BPA, C5, CARD9, CCR6, CD19, CD2, CD226, CD27, CD40,
CD40LG, CD46, CD70, CD74, CD81, CD8A, CEBPG, CLEC2A, CORO1A, CR1, CR1L, CR2, CSF2RB, CTSC, CTSH, EMP2, EXOSC3, EXOSC6, FCER1A, FCER1G, FCER2, FCGR1A, FCGR1BP, FCGR2A, FCGR2B,
FCGR2C, FCGR3A, FCGR3B, FCMR, FCRLB, GATA3, GNL1, GRB2, GSDMB, GZMB, HCST, HLA-A, HLA-G, HSPD1, IGHA1, IGHA2, IGHD, IGHE, IGHG1, IGHG2, IGHG3, IGHG4, IGHV1-18, IGHV1-2, IGHV1-24,
IGHV1-3, IGHV1-38-4, IGHV1-45, IGHV1-46, IGHV1-58, IGHV1-69, IGHV1-69-2, IGHV1-69D, IGHV1-8, IGHV1OR15-1, IGHV1OR15-9, IGHV1OR21-1, IGHV2-26, IGHV2-5, IGHV2-70, IGHV2-70D, IGHV2OR16-5, IGHV3-11, IGHV3-13, IGHV3-15, IGHV3-16, IGHV3-20, IGHV3-21, IGHV3-23, IGHV3-30,
IGHV3-30-3, IGHV3-30-5, IGHV3-33, IGHV3-35, IGHV3-38, IGHV3-38-3, IGHV3-43, IGHV3-43D, IGHV3-48, IGHV3-49, IGHV3-53, IGHV3-64, IGHV3-64D, IGHV3-66, IGHV3-7, IGHV3-72, IGHV3-73, IGHV3-74, IGHV3-9, IGHV3OR15-7, IGHV3OR16-10, IGHV3OR16-12, IGHV3OR16-13, IGHV3OR16-17, IGHV3OR16-8,
IGHV3OR16-9, IGHV4-28, IGHV4-30-2, IGHV4-30-4, IGHV4-31, IGHV4-34, IGHV4-38-2, IGHV4-39, IGHV4-4, IGHV4-59, IGHV4-61, IGHV4OR15-8, IGHV5-10-1, IGHV5-51, IGHV6-1, IGHV7-4-1, IGHV7-81, IGHV8-51-1, IGKC, IGLC1, IGLC2, IGLC3, IGLC6, IGLC7, IGLL1,
IGLL5, IL21, IL21R, IL2RB, IL2RG, IL9R, JAG1, KIF5B, KIR3DL1, KLRC1, KLRC2, KLRC3, KLRC4, KLRD1, KLRF2, KLRK1, LIG4, LOC102724971, MAD2L2, MICA, MSH2, MSH6, MYO1G, NBN, NECTIN2,
NFKBIZ, NKG7, PCYT1A, PIK3CB, PIK3R1, PLEKHM2, PRF1, PVR, RAET1E, RAET1G, RAET1L, RFTN1, RNF168, RNF8, SANBR, SCART1, SHLD1, SHLD2, SHLD3, SLA2, SLAMF7, SNAP23, STX11, STXBP2, TLR8,
TRA, TRAF3IP2, TRB, TUBB, TUBB4B, TYROBP, ULBP1, ULBP2, ULBP3, VAMP7, VAMP8, VAV1, ZP3
